# PMC6710056-aging-11-102139-s006.xlsx-down Exp Gene Info-Gene

Organism: Homo sapiens
Source: Enrichr library Rummagene signatures
Set type: gene sets mined from supplementary tables of open-access papers
Resource: https://rummagene.com/

Labelled down (173):
AARS1 ABCA3 ADARB2 ADCY5 AGPAT3 AIFM3 AK5 ANKH ANKS1B ANO8 APC2 ARFGEF3 ARHGDIG ARID4A ASPDH ATG9A ATP2C2 ATP8A1 B3GALT2 BLTP1 BMP8A BMP8B BRSK1 BRSK2 CCNDBP1
CCSER2 CDC42BPB CDK17 CEP290 CES4A CFAP65 CHAD CHGA CNNM4 CRTAC1 CYP11A1 DLG2 DRD5 DUSP26 EDRF1 EID3 EIF3A ELAVL3 EPG5 FABP6 FAM131B FAM131C FAM50B FBRSL1 FEZF2
FLRT1 FTO GFRA1 GIT1 GRIN2C H4C1 H4C11 H4C12 H4C13 H4C14 H4C15 H4C16 H4C2 H4C3 H4C4 H4C5 H4C6 H4C8 H4C9 HCN2 HEPH HMOX2 HS3ST4 IGIP KBTBD11
KIAA0232 KIF1A KLHL2 KLHL26 LDB1 LRRC24 LRRC4B LRRC8B LY6H MACO1 MAP1LC3A MARK2 MAST3 MLLT6 MYOM1 NAV3 NBAS NCOA7 NECAB1 NECTIN3 NLGN2 NT5C2 NTNG2 NTSR2 PABPC5
PAQR5 PC PCDHA3 PCDHA6 PCDHA7 PCDHA8 PCDHA9 PCDHGA3 PCDHGA4 PCDHGA7 PCDHGB1 PCDHGB4 PCDHGB5 PCDHGB6 PDE1A PDE6C PENK PHACTR3 PIP4P1 PLIN5 PLPP7 PNPLA7 PPFIA2 PPP1R1B PPP2R2C
PRDM2 PRNP PSD2 RAB11FIP4 RALGAPA1 RASAL1 RASGRF1 RPS6KL1 RTN4 RUFY3 S100A1 SCOC SDHA SEC61A2 SELENOM SERPINI1 SHISA7 SLC17A7 SLC22A17 SLC68A1 SNCA SPTB STXBP6 SUPT6H SYT11
SYT15 SYT15B TACR1 TAFA5 TCP10L THRA TMEFF2 TMEM52 TMEM94 TNRC6C TPD52 TPPP TRAPPC9 TRIM23 USF3 USP20 WWP1 YOD1 ZFYVE1 ZFYVE21 ZMYND11 ZNF706 ZSCAN18

Study: PMC6710056
